Organism: Homo sapiens
Source: Enrichr library Rare Diseases AutoRIF Gene Lists
Set type: genes associated with a disease
Resource: https://amp.pharm.mssm.edu/geneshot/

Genes (119):
C6 NFKB1 CYBA BIRC3 PARP1 TERT BAX KIT MARCO CCL4 PTGS2 BCL2A1 PCNA STARD5 CD40 IL13 POLL CYBB ECHS1 CASP3 CXCL1 ICAM1 IRS4 NPC1 BCR
STARD3 CXCR2 MVP STAR CD14 CASP8 CCR2 RAB14 UNG STX16 STAT1 CCL5 RAC2 RAB11A CAPS FGG MBP POLI TLR4 CUX1 GALE SOD2 CD63 CFLAR CD1D
CHIA CGA BCL2 CCL3 XIAP CXCL9 GADD45B CCL2 NLRC4 RAB35 IL10 PLEC RAB4A TF MYC IER3 VAMP2 CCR1 CD4 CD34 CXCR1 RAB10 NOD1 GPI CEACAM1
NOTO REN RAB22A IL1R2 CXCR4 CRP IFNG TNFAIP3 TLR2 CXCL13 RIPK2 TNFSF10 NUP37 PIM2 KY LDLR NPC2 IMMT APOE TNFRSF9 HGF CXCR6 IL21R MIP LAMP2
PI3 CXCL12 SYK CCL20 UCK2 RAC1 PRKCD MAL NOD2 IRF1 NFKBIA TNF LARS1 NOS2 MAP2K3 CXCL2 OMP ANK1 VAMP4

Set: Human granulocytic ehrlichiosis
